Organism: Homo sapiens
Source: DSigDB
Evidence: ChEMBL activity

Targets (3):
- HTT (huntingtin): Potency 20.0 nM
- KAT2A (lysine acetyltransferase 2A): Potency 2511.9 nM
- KMT2A (lysine methyltransferase 2A): Potency 25118.9 nM

Compound: TRYPAN BLUE
